microRNA set: positive regulation of hydrogen peroxide catabolic process (GO:1903285)
Species: Mus musculus
Database: miEAA, GO Annotations indirect mature

microRNAs (5):
mmu-miR-21a-3p, mmu-miR-335-3p, mmu-miR-466l-3p, mmu-miR-7a-1-3p, mmu-miR-7a-2-3p
